cobalt ion transmembrane transporter activity
Saccharomyces cerevisiae S288C, Gene Ontology annotations

Enables the transfer of cobalt (Co2+) ions from one side of a membrane to the other.

Identifier: GO:0015087
Parent terms: is a transition metal ion transmembrane transporter activity
Aspect: molecular function
Evidence codes: IMP mutant phenotype

Genes annotated directly (1):
- COT1 (metal cation transporter COT1): enables, IMP PMID:1508175
